# deoxyguanosine kinase activity

Organism: Rattus norvegicus
Source: Gene Ontology annotations
Aspect: molecular function
Evidence codes: IBA biological aspect of ancestor; IEA electronic annotation; ISO sequence orthology; ISS sequence or structural similarity

Catalysis of the reaction: 2'-deoxyguanosine + ATP = ADP + dGMP + 2 H+.

Genes annotated directly (2):
- Dck (deoxycytidine kinase): enables, IEA; ISS; IBA; ISO
- Dguok (deoxyguanosine kinase): enables, IBA; IEA; ISO

Identifier: GO:0004138
Parent terms: is a deoxynucleoside kinase activity
